Disease: hypotrichosis 4
Species: Rattus norvegicus
Database: Rat Genome Database disease ontology annotations
Description: A hypotrichosis that has material basis in a autosomal dominant mutation of HR on chromosome 8p21.3.
Identifier: DOID:0110701
Synonyms: HYPT4; Marie Unna congenital hypotrichosis; Marie Unna hereditary hypotrichosis; Marie Unna hereditary hypotrichosis 1; Marie Unna type hypotrichosis; Marie Unna type hypotrichosis 1
Parent terms: is a autosomal dominant disease; is a hypotrichosis
Evidence codes: ISO sequence orthology; ISS sequence or structural similarity

Genes annotated directly (2):
- Hrurf (HR upstream open reading frame): ISO from CTD; ISO from OMIM
- Hr (HR, lysine demethylase and nuclear receptor corepressor): ISO from CTD PMID:19122663; ISS from MouseDO
